Organism: Gallus gallus
Source: Gene Ontology annotations
Aspect: molecular function
Evidence codes: IBA biological aspect of ancestor; IDA direct assay; IEA electronic annotation; IGI genetic interaction; IMP mutant phenotype; ISS sequence or structural similarity

Genes annotated directly (11):
- A0A8V0YTP2: enables, IEA
- SLC11A1 (solute carrier family 11 member 1): enables, IGI with UniProtKB:P38356 PMID:17932044
- SLC30A1 (solute carrier family 30 member 1): enables, IBA
- SLC30A5 (solute carrier family 30 member 5): enables, IMP PMID:15994300; IEA; IBA
- SLC30A6 (solute carrier family 30 member 6): enables, IMP PMID:15994300; IEA
- SLC30A7 (solute carrier family 30 member 7): enables, IDA PMID:15525635; IMP PMID:15994300; IEA; IBA
- SLC30A9 (solute carrier family 30 member 9): enables, IEA
- SLC39A12 (solute carrier family 39 member 12): enables, IBA
- SLC39A13 (solute carrier family 39 member 13): enables, ISS; IBA
- SLC39A8 (solute carrier family 39 member 8): enables, IBA
- SLC39A9 (solute carrier family 39 member 9): enables, IMP PMID:19420709; IEA; ISS

Genes annotated directly: enables, IBA; IEA (10):
- SLC39A5 (solute carrier family 39 member 5)
- SLC30A3 (solute carrier family 30 member 3)
- SLC39A11 (solute carrier family 39 member 11)
- SLC39A3 (solute carrier family 39 member 3)
- SLC30A4 (solute carrier family 30 member 4)
- SLC39A10 (solute carrier family 39 member 10)
- SLC39A6 (solute carrier family 39 member 6)
- SLC30A2 (solute carrier family 30 member 2)
- SLC30A10 (solute carrier family 30 member 10)
- SLC30A8 (solute carrier family 30 member 8)

GO term: zinc ion transmembrane transporter activity
Enables the transfer of zinc (Zn) ions from one side of a membrane to the other.
Identifier: GO:0005385
Parent terms: is a transition metal ion transmembrane transporter activity
Child terms with annotated genes: zinc efflux transmembrane transporter activity (1); zinc:bicarbonate symporter activity (1); zinc:proton antiporter activity (5)
